Organism: Homo sapiens
Source: Human Phenotype Ontology gene annotations

Genes with this phenotype in their diseases (105):
- PTEN (phosphatase and tensin homolog): Cowden syndrome (ORPHA:201, occasional)
- GP1BB (glycoprotein Ib platelet subunit beta): 22q11.2 deletion syndrome (ORPHA:567, occasional)
- BTK (Bruton tyrosine kinase): X-linked agammaglobulinemia (ORPHA:47, occasional)
- KIT (KIT proto-oncogene, receptor tyrosine kinase): Piebaldism (ORPHA:2884, frequent)
- FANCD2 (FA complementation group D2): Fanconi anemia (ORPHA:84, very frequent)
- FANCG (FA complementation group G): Fanconi anemia (ORPHA:84, very frequent)
- FAS (Fas cell surface death receptor): Vogt-Koyanagi-Harada disease (ORPHA:3437, very frequent)
- ERCC4 (ERCC excision repair 4, endonuclease catalytic subunit): Fanconi anemia (ORPHA:84, very frequent); Xeroderma pigmentosum (ORPHA:910, frequent)
- IL7 (interleukin 7): Inherited epidermodysplasia verruciformis (ORPHA:302, frequent)
- CD28 (CD28 molecule): Classic mycosis fungoides (ORPHA:2584, frequent)
- GALC (galactosylceramidase): Infantile Krabbe disease (ORPHA:206436, very rare)
- SALL4 (spalt like transcription factor 4): Duane retraction syndrome (ORPHA:233, occasional)
- RAD51C (RAD51 paralog C): Fanconi anemia (ORPHA:84, very frequent)
- MTOR (mechanistic target of rapamycin kinase): Macrocephaly-intellectual disability-neurodevelopmental disorder-small thorax syndrome (ORPHA:457485, occasional)
- FGFR3 (fibroblast growth factor receptor 3): Muenke syndrome (ORPHA:53271, occasional)
- TYR (tyrosinase): Waardenburg syndrome type 2 (ORPHA:895, frequent)
- COMT (catechol-O-methyltransferase): 22q11.2 deletion syndrome (ORPHA:567, occasional)
- TWIST2 (twist family bHLH transcription factor 2): Focal facial dermal dysplasia type III (ORPHA:1807, occasional)
- FANCC (FA complementation group C): Fanconi anemia (ORPHA:84, very frequent)
- CTLA4 (cytotoxic T-lymphocyte associated protein 4): Classic mycosis fungoides (ORPHA:2584, frequent)
- RTEL1 (regulator of telomere elongation helicase 1): Dyskeratosis congenita (ORPHA:1775, frequent)
- HIRA (histone cell cycle regulator): 22q11.2 deletion syndrome (ORPHA:567, occasional)
- WRAP53 (WD repeat containing antisense to TP53): Dyskeratosis congenita (ORPHA:1775, frequent)
- ZEB2 (zinc finger E-box binding homeobox 2): Large/giant congenital melanocytic nevus (ORPHA:626, occasional)
- ERCC2 (ERCC excision repair 2, TFIIH core complex helicase subunit): Xeroderma pigmentosum (ORPHA:910, frequent)
- KIAA0319L (KIAA0319 like): Limited cutaneous systemic sclerosis (ORPHA:220402, very frequent)
- AIRE (autoimmune regulator): Autoimmune polyendocrinopathy type 1 (ORPHA:3453, occasional)
- USB1 (U6 snRNA biogenesis phosphodiesterase 1): Dyskeratosis congenita (ORPHA:1775, frequent)
- MAD2L2 (mitotic arrest deficient 2 like 2): Fanconi anemia (ORPHA:84, very frequent)
- EDN3 (endothelin 3): Waardenburg syndrome type 4B (OMIM:613265)
- NRAS (NRAS proto-oncogene, GTPase): Large/giant congenital melanocytic nevus (ORPHA:626, occasional)
- RREB1 (ras responsive element binding protein 1): 22q11.2 deletion syndrome (ORPHA:567, occasional)
- CCN2 (cellular communication network factor 2): Limited cutaneous systemic sclerosis (ORPHA:220402, very frequent)
- FANCB (FA complementation group B): Fanconi anemia (ORPHA:84, very frequent)
- FANCA (FA complementation group A): Fanconi anemia (ORPHA:84, very frequent)
- RFWD3 (ring finger and WD repeat domain 3): Fanconi anemia (ORPHA:84, very frequent)
- FANCI (FA complementation group I): Fanconi anemia (ORPHA:84, very frequent)
- SNAI2 (snail family transcriptional repressor 2): Piebaldism (ORPHA:2884, frequent); Waardenburg syndrome type 2 (ORPHA:895, frequent)
- SLX4 (SLX4 structure-specific endonuclease subunit): Fanconi anemia (ORPHA:84, very frequent)
- MAFB (MAF bZIP transcription factor B): Duane retraction syndrome (ORPHA:233, occasional)
- DDB2 (damage specific DNA binding protein 2): Xeroderma pigmentosum (ORPHA:910, frequent)
- NHP2 (NHP2 ribonucleoprotein): Dyskeratosis congenita (ORPHA:1775, frequent)
- MITF (melanocyte inducing transcription factor): Waardenburg syndrome type 2 (ORPHA:895, frequent)
- PAX3 (paired box 3): Waardenburg syndrome type 1 (ORPHA:894, very frequent); Waardenburg syndrome type 3 (OMIM:148820)
- COX7B (cytochrome c oxidase subunit 7B): Microphthalmia with linear skin defects syndrome (ORPHA:2556, frequent)
- FANCF (FA complementation group F): Fanconi anemia (ORPHA:84, very frequent)
- CCR6 (C-C motif chemokine receptor 6): Limited cutaneous systemic sclerosis (ORPHA:220402, very frequent)
- BRIP1 (BRCA1 interacting DNA helicase 1): Fanconi anemia (ORPHA:84, very frequent)
- DKC1 (dyskerin pseudouridine synthase 1): Dyskeratosis congenita (ORPHA:1775, frequent)
- TCF4 (transcription factor 4): Pitt-Hopkins syndrome (ORPHA:2896, occasional)
- PCNT (pericentrin): Microcephalic osteodysplastic primordial dwarfism type II (ORPHA:2637, frequent)
- HCCS (holocytochrome c synthase): Microphthalmia with linear skin defects syndrome (ORPHA:2556, frequent)
- TNFRSF1B (TNF receptor superfamily member 1B): Classic mycosis fungoides (ORPHA:2584, frequent)
- IRF5 (interferon regulatory factor 5): Limited cutaneous systemic sclerosis (ORPHA:220402, very frequent)
- ERCC3 (ERCC excision repair 3, TFIIH core complex helicase subunit): Xeroderma pigmentosum (ORPHA:910, frequent)
- SEC24C (SEC24 homolog C, COPII component): 22q11.2 deletion syndrome (ORPHA:567, occasional)
- PTPN22 (protein tyrosine phosphatase non-receptor type 22): Vogt-Koyanagi-Harada disease (ORPHA:3437, very frequent)
- TMC8 (transmembrane channel like 8): Inherited epidermodysplasia verruciformis (ORPHA:302, frequent)
- RAD51 (RAD51 recombinase): Fanconi anemia (ORPHA:84, very frequent)
- CIB1 (calcium and integrin binding 1): Inherited epidermodysplasia verruciformis (ORPHA:302, frequent)
- SLC6A19 (solute carrier family 6 member 19): Hartnup disease (ORPHA:2116, occasional)
- NPM1 (nucleophosmin 1): Dyskeratosis congenita (ORPHA:1775, frequent)
- BRCA2 (BRCA2 DNA repair associated): Fanconi anemia (ORPHA:84, very frequent)
- FANCM (FA complementation group M): Fanconi anemia (ORPHA:84, very frequent)
- SOX10 (SRY-box transcription factor 10): Waardenburg syndrome type 4C (OMIM:613266); PCWH syndrome (OMIM:609136); Waardenburg syndrome type 2 (ORPHA:895, frequent); 2 more
- TYMS (thymidylate synthetase): Dyskeratosis congenita (ORPHA:1775, frequent)
- ARVCF (ARVCF delta catenin family member): 22q11.2 deletion syndrome (ORPHA:567, occasional)
- CTSC (cathepsin C): Papillon-Lefèvre syndrome (ORPHA:678, occasional)
- TERC (telomerase RNA component): Dyskeratosis congenita (ORPHA:1775, frequent)
- CHN1 (chimerin 1): Duane retraction syndrome (ORPHA:233, occasional)
- FANCE (FA complementation group E): Fanconi anemia (ORPHA:84, very frequent)
- XRCC2 (X-ray repair cross complementing 2): Fanconi anemia (ORPHA:84, very frequent)
- XPA (XPA, DNA damage recognition and repair factor): Xeroderma pigmentosum (ORPHA:910, frequent)
- TBX1 (T-box transcription factor 1): 22q11.2 deletion syndrome (ORPHA:567, occasional)
- PSAP (prosaposin): Infantile Krabbe disease (ORPHA:206436, very rare)
- TINF2 (TERF1 interacting nuclear factor 2): Dyskeratosis congenita (ORPHA:1775, frequent)
- KITLG (KIT ligand): hyperpigmentation with or without hypopigmentation, familial progressive (OMIM:145250); Waardenburg syndrome type 2 (ORPHA:895, frequent)
- SMO (smoothened, frizzled class receptor): Curry-Jones syndrome (ORPHA:1553, very frequent)
- ERCC5 (ERCC excision repair 5, endonuclease): Xeroderma pigmentosum (ORPHA:910, frequent)
- PARN (poly(A)-specific ribonuclease): Dyskeratosis congenita (ORPHA:1775, frequent)
- FANCL (FA complementation group L): Fanconi anemia (ORPHA:84, very frequent)
- HLA-DRB1 (major histocompatibility complex, class II, DR beta 1): Limited cutaneous systemic sclerosis (ORPHA:220402, very frequent); Vogt-Koyanagi-Harada disease (ORPHA:3437, very frequent)
- CTC1 (CST telomere replication complex component 1): Dyskeratosis congenita (ORPHA:1775, frequent)
- EDNRB (endothelin receptor type B): Waardenburg syndrome type 4A (OMIM:277580); Waardenburg syndrome type 2 (ORPHA:895, frequent)
- BRAF (B-Raf proto-oncogene, serine/threonine kinase): Large/giant congenital melanocytic nevus (ORPHA:626, occasional)
- BRCA1 (BRCA1 DNA repair associated): Fanconi anemia (ORPHA:84, very frequent)
- TMC6 (transmembrane channel like 6): Inherited epidermodysplasia verruciformis (ORPHA:302, frequent)
- ACD (ACD shelterin complex subunit and telomerase recruitment factor): Dyskeratosis congenita (ORPHA:1775, frequent)
- SOX5 (SRY-box transcription factor 5): Large/giant congenital melanocytic nevus (ORPHA:626, occasional)
- NOP10 (NOP10 ribonucleoprotein): Dyskeratosis congenita (ORPHA:1775, frequent)
- CLTRN (collectrin, amino acid transport regulator): Hartnup disease (ORPHA:2116, occasional)
- ALK (ALK receptor tyrosine kinase): Large/giant congenital melanocytic nevus (ORPHA:626, occasional)
- TERT (telomerase reverse transcriptase): Dyskeratosis congenita (ORPHA:1775, frequent)
- NDUFB11 (NADH:ubiquinone oxidoreductase subunit B11): Microphthalmia with linear skin defects syndrome (ORPHA:2556, frequent)
- FGFR2 (fibroblast growth factor receptor 2): Crouzon syndrome (ORPHA:207, occasional)
- RAF1 (Raf-1 proto-oncogene, serine/threonine kinase): Large/giant congenital melanocytic nevus (ORPHA:626, occasional)
- XPC (XPC complex subunit, DNA damage recognition and repair factor): Xeroderma pigmentosum (ORPHA:910, frequent)
- ANTXR1 (ANTXR cell adhesion molecule 1): GAPO syndrome (ORPHA:2067, occasional)
- FAAP100 (FA core complex associated protein 100): Fanconi anemia (ORPHA:84, very frequent)
- ABCB6 (ATP binding cassette subfamily B member 6 (LAN blood group)): Dyschromatosis universalis hereditaria (ORPHA:241, very frequent)
- UBE2T (ubiquitin conjugating enzyme E2 T): Fanconi anemia (ORPHA:84, very frequent)
- CAV1 (caveolin 1): Limited cutaneous systemic sclerosis (ORPHA:220402, very frequent)
- UFD1 (ubiquitin recognition factor in ER associated degradation 1): 22q11.2 deletion syndrome (ORPHA:567, occasional)
- PALB2 (partner and localizer of BRCA2): Fanconi anemia (ORPHA:84, very frequent)
- JMJD1C (jumonji domain containing 1C): 22q11.2 deletion syndrome (ORPHA:567, occasional)

Further genes annotated to more specific terms (9):
ACP5, ABCC9, CRIPT, KRT14, UBE2A, EBP, BLM, FERMT1, KRT5

Phenotype: Hypopigmented skin patches
Identifier: HP:0001053
Synonyms: Patchy loss of skin color; Patchy loss of skin colour
Parent terms: is a Hypopigmentation of the skin; is a Localized skin lesion
Child terms with annotated genes: Spotty hypopigmentation (9); Hypopigmented skin patches on arms (1)
